Organism: Homo sapiens
Source: Enrichr library Rummagene signatures
Set type: gene sets mined from supplementary tables of open-access papers
Resource: https://rummagene.com/

Labelled up (166):
ABL1, AFF3, AHI1, AKAP13, ANK3, ARRB1, ATG4D, ATP8B1, AUTS2, B3GNT7, B4GALT1, BAIAP3, BCL2, BCL2A1, BCL3, BCLAF1, BIN1, BLK, BNIP3L, BRPF1, BRWD1, CAMK1D, CAPN3, CARNS1, CASP8,
CAST, CBFA2T3, CBX4, CCL5, CDK5R1, CDKN2D, CELF2, CEP164, CFLAR, CHKA, CIB1, CLU, CNNM4, CNR1, COL18A1, CREBBP, CSRNP1, CXCR4, DICER1, DLL1, DNMT3A, DSTYK, DUSP1, DYNLL2, EAF1,
EMILIN2, EML6, FA2H, FAM167A, FBLIM1, FGD3, FOXP1, FOXP4, FRY, GALNT10, GALNT11, GATA2, GCH1, GDF11, GDPD5, GNG11, GNG7, GNMT, GNRH1, GRK5, GSE1, GSK3B, HBB, HBD, HEBP2,
HIC2, ID3, IGF1R, IKBKB, IL12A, IL6ST, ING1, IQSEC1, IRF2BPL, IRS2, KCNQ1, KDM4B, KIF16B, KLF4, LBH, LMBR1L, LTB4R, LUZP1, MAP2K7, MAP4K4, MAX, MCOLN2, MEGF6, METRNL, MIB2,
MICAL3, MNDA, MSL2, MTCH1, MYLIP, NCK2, NFKB1, NLRP1, NOD1, NOTCH2, NR4A2, NR4A3, OPA1, PDPK1, PDPK2P, PF4, PF4V1, PGAP1, PIM3, PLAC8, PNMA1, PPM1F, PTK2, PYHIN1, RAF1,
RBM5, RIPK1, RNF144B, RORA, SATB1, SAV1, SERPINB9, SFPQ, SH2B3, SH3TC1, SHISA8, SIAH1, SIVA1, SKI, SMAD3, SMAD7, SOS2, SOX6, SOX7, SP100, TERF1, TLE1, TMEM219, TNFAIP3, TNFRSF10A,
TNFRSF10B, TNFRSF10C, TNFRSF10D, TNIP2, TRAF5, TSC22D3, TSPAN33, TSPYL5, TTC39C, VAV2, VAV3, WDFY2, WRAP73, YPEL3, ZBTB16, ZMYND11

Set: PMC6756037-41375 2019 392 MOESM8 ESM.xlsx-MBC Up And H3K27me3 In prePB PB-Unnamed 2
Study: PMC6756037
